Organism: Rattus norvegicus
Source: Rat Genome Database disease ontology annotations
Evidence codes: ISO sequence orthology

Genes annotated directly (1):
- Jam2 (junctional adhesion molecule 2): ISO from OMIM; ISO from ClinVar PMID:25741868

Disease: Idiopathic Basal Ganglia Calcification 8
Identifier: DOID:9007160
Synonyms: BASAL GANGLIA CALCIFICATION, IDIOPATHIC, 8, AUTOSOMAL RECESSIVE; IBGC8; JAM2-RELATED CONDITION
Parent terms: is a basal ganglia calcification
